# Amyotrophy, Monomelic

Organism: Homo sapiens
Source: Harmonizome dataset DisGeNET Gene-Disease Associations
Set type: disease
Association: gene-disease associations curated from genetic association studies
Measurement: genetic association by data aggregation from genome-wide association and other genetic association studies

Genes (15):
- SOD1 (superoxide dismutase 1)
- CCL5 (C-C motif chemokine ligand 5)
- STMN1 (stathmin 1)
- CCL11 (C-C motif chemokine ligand 11)
- UCN (urocortin)
- SNURF (SNRPN upstream open reading frame)
- AIFM1 (apoptosis inducing factor mitochondria associated 1)
- CCL2 (C-C motif chemokine ligand 2)
- SMN2 (survival of motor neuron 2, centromeric)
- SMN1 (survival of motor neuron 1, telomeric)
- DNAJB2 (DnaJ heat shock protein family (Hsp40) member B2)
- SNRPN (small nuclear ribonucleoprotein polypeptide N)
- CEP126 (centrosomal protein 126)
- CPLANE1 (ciliogenesis and planar polarity effector complex subunit 1)
- GARS1 (glycyl-tRNA synthetase 1)

Link: https://www.disgenet.org/browser/0/1/0/C1865384
